Organism: Homo sapiens
Source: DGIdb

Targets (6):
- GABRA4 (gamma-aminobutyric acid type A receptor subunit alpha4): blocker; GuideToPharmacology
- GABRA6 (gamma-aminobutyric acid type A receptor subunit alpha6): blocker; GuideToPharmacology
- GABRA3 (gamma-aminobutyric acid type A receptor subunit alpha3): blocker; GuideToPharmacology
- GABRA1 (gamma-aminobutyric acid type A receptor subunit alpha1): blocker; GuideToPharmacology
- GABRA5 (gamma-aminobutyric acid type A receptor subunit alpha5): blocker; GuideToPharmacology
- GABRA2 (gamma-aminobutyric acid type A receptor subunit alpha2): blocker; GuideToPharmacology

Compound: [35S]TBPS
